Relations of Saccharomyces cerevisiae PGS1 in curated interaction databases, through Pathway Commons

PGS1 interacts with CCR4 (BioGRID) [PMID 29158339]; SRP54 (BioGRID) [PMID 21765803].